regulation of anatomical structure morphogenesis (GO:0022603)
Caenorhabditis elegans, WormEnrichr library GO Biological Process AutoRIF Predicted zscore

Set type: genes predicted for the term from their co-expression with genes already linked to it

Genes (200):
acy-1, aex-3, afd-1, agr-1, ajm-1, alg-1, apa-2, apb-1, apl-1, asd-2, atgp-1, attf-4, B0198.3, bam-2, bed-2, bug-1, C02B10.3, C05A9.2, C06B8.7, C11E4.6, C16H3.3, C17H11.6, C29H12.6, C35E7.4, cbp-1,
cdh-1, cdh-9, ceh-20, ceh-6, cfi-1, chd-7, che-3, chts-1, cnt-2, cpna-5, crb-1, ctbp-1, daf-19, daf-3, daf-5, ddr-1, ddr-2, dep-1, dgn-1, din-1, dip-2, dlg-1, dpy-21, dpy-23, dsh-1,
dys-1, ebax-1, egl-19, egl-30, egl-44, exc-7, F07C6.4, F10E7.9, F10G8.8, F11D5.1, F26F12.3, F28E10.1, F33G12.6, F43B10.1, F46H5.4, F47G4.4, F52G3.1, F54E4.3, F57A8.1, fln-2, fmi-1, fmil-1, frm-3, frm-5.1, ftt-2,
gei-4, gfrl-1, gid-2, gogo-1, gpb-1, grdn-1, grk-1, H10E21.5, hda-4, hif-1, hlb-1, hlh-30, hmr-1, hpk-1, igcm-1, inx-1, jac-1, jip-1, jmjd-3.1, jnk-1, jph-1, K09F5.6, K10C3.4, kin-20, klc-2,
kpc-1, lad-2, ldb-1, let-526, lin-17, lin-59, lit-1, lrch-1, lron-11, M02E1.1, mab-20, madd-2, magi-1, magu-2, mapk-15, max-1, mig-10, mig-15, mig-38, miz-1, myrf-2, ncam-1, ncx-3, nhr-1, nlr-1,
nrx-1, nsy-1, pac-1, pes-4, pha-4, plx-2, pqn-41, ptp-1, ptp-3, ptrn-1, R03H10.2, R04E5.8, rgs-6, rig-1, rig-3, rpm-1, rrc-1, sad-1, sax-3, scd-1, sdn-1, set-16, set-19, shn-1, slo-1,
sma-9, smp-1, spc-1, sup-12, sup-37, syd-1, syd-2, syd-9, syg-1, syg-2, T14B1.1, T28D6.4, tag-278, ten-1, toca-1, toe-4, tol-1, tpa-1, ttx-1, ttyh-1, unc-1, unc-10, unc-103, unc-16, unc-2,
unc-33, unc-36, unc-41, unc-44, unc-51, unc-53, unc-6, unc-70, unc-73, unc-83, vab-3, W03G11.4, W06H8.6, wdfy-3, Y39G10AR.11, Y43F8C.3, Y54G2A.26, Y64G10A.7, Y67D8C.9, Y73F8A.5, zag-1, zfh-2, zfp-1, ZK287.1, zoo-1
